# PMC6004600 F2

Organism: Homo sapiens
Source: Enrichr library PFOCR Pathways 2023
Set type: genes read from a pathway figure of a published paper
Resource: https://pfocr.wikipathways.org/

Genes (12):
- MYD88 (MYD88 innate immune signal transduction adaptor)
- CCL4 (C-C motif chemokine ligand 4)
- CCL2 (C-C motif chemokine ligand 2)
- TBK1 (TANK binding kinase 1)
- CCL12
- CCL3 (C-C motif chemokine ligand 3)
- SYK (spleen associated tyrosine kinase)
- LSP1 (lymphocyte specific protein 1)
- MAVS (mitochondrial antiviral signaling protein)
- TNF (tumor necrosis factor)
- IFNA1 (interferon alpha 1)
- IL27 (interleukin 27)

Study: PMC6004600
